Gene set: PMC2245955__F5
Species: Homo sapiens
Database: Harmonizome dataset PFOCR Pathway Figure Associations 2023
Description: Gene expression changes observed in Sema3A signaling pathway (Pathway Figure Optical Character Recognition, )
Study: PMC2245955
Link: https://pfocr.wikipathways.org/figures/PMC2245955__F5.html
Set type: pathway

Genes (68):
SEMA6C, SEMA4B, TUBB3, L1CAM, LIMK1, MICAL3, SEMA6B, PLXNA2, ARPC5, GIPC1, SEMA6D, ACTA1, MICAL1, NRP2, SEMA3D, SEMA7A, DPYSL2, ACTB, TUBG2, SEMA3B, ACTA2, ARPC1A, MICAL2, GSK3B, DPYSL4,
DPYSL3, SEMA4C, SEMA3C, PTK2, ARPC4, SEMA3A, MET, NETO2, SEMA4A, FYN, SEMA4G, ACTC1, PLXNA3, ARPC1B, RAC1, TUBG1, CDC42, TUBA8, SEMA3E, CRMP1, ARPC3, ARPC2, ACTG2, FES, RAC3,
SEMA4F, PAK1, CDK5, TUBD1, RAC2, ARPC5L, NETO1, SEMA5A, WASL, SEMA3F, SEMA6A, PLXNA1, SEMA5B, ROCK1, SEMA4D, PLXNA4, MYLK, RND1
